Organism: Homo sapiens
Source: Gene Ontology annotations
Aspect: biological process
Evidence codes: IMP mutant phenotype; ISS sequence or structural similarity

Genes annotated directly (3):
- NR2F2 (nuclear receptor subfamily 2 group F member 2): involved in, IMP PMID:18815287
- PDPN (podoplanin): involved in, ISS
- PROX1 (prospero homeobox 1): involved in, IMP PMID:18815287

GO term: lymphatic endothelial cell fate commitment
The commitment of a venous blood vessel endothelial cell to a lymphatic endothelial cell fate and its capacity to differentiate into a lymphatic endothelial cell.
Identifier: GO:0060838
Parent terms: is a endothelial cell fate commitment; part of lymphatic endothelial cell differentiation
